# multivesicular body sorting pathway (GO:0071985)

Organism: Drosophila melanogaster
Source: FlyEnrichr library GO Biological Process 2018
Set type: genes annotated to a Gene Ontology biological process

Genes (16):
Vps20 Vps25 AnxB9 Rab5 Chmp1 lsn kst Vps60 Ist1 Vps2 Vps24 Hrs Vps28 Vta1 CHMP2B shrb
